Set: PMC7426525-fonc-10-01289.nxml--DUB ZUP1
Species: Homo sapiens
Database: Enrichr library Rummagene transcription factors
Study: PMC7426525
Set type: gene sets mined from supplementary tables of open-access papers
Resource: https://rummagene.com/

Genes (41):
- CYLD (CYLD lysine 63 deubiquitinase)
- OTUD5 (OTU deubiquitinase 5)
- OTULIN (OTU deubiquitinase with linear linkage specificity)
- TNFAIP3 (TNF alpha induced protein 3)
- USP10 (ubiquitin specific peptidase 10)
- USP11 (ubiquitin specific peptidase 11)
- USP15 (ubiquitin specific peptidase 15)
- USP17L1 (ubiquitin specific peptidase 17 like family member 1)
- USP17L10 (ubiquitin specific peptidase 17 like family member 10)
- USP17L11 (ubiquitin specific peptidase 17 like family member 11)
- USP17L12 (ubiquitin specific peptidase 17 like family member 12)
- USP17L13 (ubiquitin specific peptidase 17 like family member 13)
- USP17L15 (ubiquitin specific peptidase 17 like family member 15)
- USP17L17 (ubiquitin specific peptidase 17 like family member 17)
- USP17L18 (ubiquitin specific peptidase 17 like family member 18)
- USP17L19 (ubiquitin specific peptidase 17 like family member 19)
- USP17L2 (ubiquitin specific peptidase 17 like family member 2)
- USP17L20 (ubiquitin specific peptidase 17 like family member 20)
- USP17L21 (ubiquitin specific peptidase 17 like family member 21)
- USP17L22 (ubiquitin specific peptidase 17 like family member 22)
- USP17L24 (ubiquitin specific peptidase 17 like family member 24)
- USP17L25 (ubiquitin specific peptidase 17 like family member 25)
- USP17L26 (ubiquitin specific peptidase 17 like family member 26)
- USP17L27 (ubiquitin specific peptidase 17 like family member 27)
- USP17L28 (ubiquitin specific peptidase 17 like family member 28)
- USP17L29 (ubiquitin specific peptidase 17 like family member 29)
- USP17L3 (ubiquitin specific peptidase 17 like family member 3)
- USP17L30 (ubiquitin specific peptidase 17 like family member 30)
- USP17L4 (ubiquitin specific peptidase 17 like family member 4)
- USP17L5 (ubiquitin specific peptidase 17 like family member 5)
- USP17L6P (ubiquitin specific peptidase 17 like family member 6, pseudogene)
- USP17L7 (ubiquitin specific peptidase 17 like family member 7)
- USP17L8 (ubiquitin specific peptidase 17 like family member 8)
- USP18 (ubiquitin specific peptidase 18)
- USP25 (ubiquitin specific peptidase 25)
- USP4 (ubiquitin specific peptidase 4)
- USP41P (ubiquitin specific peptidase 41, pseudogene)
- USP47 (ubiquitin specific peptidase 47)
- USP7 (ubiquitin specific peptidase 7)
- USP8 (ubiquitin specific peptidase 8)
- USP9X (ubiquitin specific peptidase 9 X-linked)
